HERC1
Homo sapiens, miEAA, miRTarBase mature

microRNAs (5):
hsa-miR-18a-5p, hsa-miR-193b-3p, hsa-miR-324-3p, hsa-miR-455-3p, hsa-miR-92a-3p
